Relations of Homo sapiens UBXN10 in curated interaction databases, through Pathway Commons

UBXN10 interacts with ALDH9A1 (BioGRID) [PMID 26389662]; APP (BioGRID) [PMID 21832049]; ASPSCR1 (BioGRID) [PMID 26389662]; CDK4 (BioGRID) [PMID 26389662]; CLUAP1 (BioGRID) [PMID 26389662]; HECTD3 (BioGRID) [PMID 26389662]; IFT22 (BioGRID) [PMID 26389662]; IFT25 (BioGRID) [PMID 26389662]; IFT27 (BioGRID) [PMID 26389662]; IFT46 (BioGRID) [PMID 26389662]; IFT52 (BioGRID) [PMID 26389662]; IFT56 (BioGRID) [PMID 26389662]; IFT57 (BioGRID) [PMID 26389662]; IFT70A (BioGRID) [PMID 26389662]; IFT70B (BioGRID) [PMID 26389662]; IFT74 (BioGRID) [PMID 26389662]; IFT80 (BioGRID) [PMID 26389662]; IFT81 (BioGRID) [PMID 26389662]; IFT88 (BioGRID) [PMID 26389662]; LRRK2 (IntAct/BioGRID) [PMID 29513927]; NPLOC4 (IntAct/BioGRID) [PMID 18775313, 26389662]; NSFL1C (BioGRID) [PMID 26389662]; P4HB (BioGRID) [PMID 26389662]; PPP4C (BioGRID) [PMID 26389662]; PPP4R2 (BioGRID) [PMID 26389662].
UBXN10 interacts with PPP4R3A (BioGRID) [PMID 26389662]; PPP4R3B (BioGRID) [PMID 26389662]; PRMT6 (IntAct/BioGRID) [PMID 23455924]; RAE1 (BioGRID) [PMID 26389662]; SDHA (BioGRID) [PMID 26389662]; SDHB (BioGRID) [PMID 26389662]; STUB1 (BioGRID) [PMID 26389662]; TRAF3IP1 (BioGRID) [PMID 26389662]; UBXN2A (BioGRID) [PMID 26389662]; UBXN6 (IntAct/BioGRID) [PMID 26389662, 32296183]; UFD1 (IntAct/BioGRID) [PMID 18775313, 26389662]; UNC13A (BioGRID) [PMID 26389662]; UNC13B (BioGRID) [PMID 26389662]; VCP (IntAct/BioGRID) [PMID 18775313, 26389662, 29997244]; WDR45B (BioGRID) [PMID 26389662]; ZRANB1 (BioGRID) [PMID 35944360].